Organism: Homo sapiens
Source: miEAA, GO Annotations indirect mature

microRNAs (93):
hsa-let-7b-5p, hsa-miR-103a-3p, hsa-miR-107, hsa-miR-1229-3p, hsa-miR-1231, hsa-miR-1237-3p, hsa-miR-124-3p, hsa-miR-124-5p, hsa-miR-1251-5p, hsa-miR-1275, hsa-miR-1279, hsa-miR-1296-3p, hsa-miR-1304-5p, hsa-miR-130b-5p, hsa-miR-1324, hsa-miR-136-5p, hsa-miR-149-5p, hsa-miR-150-5p, hsa-miR-1827, hsa-miR-183-5p, hsa-miR-186-5p, hsa-miR-187-3p, hsa-miR-21-5p, hsa-miR-2113, hsa-miR-218-5p,
hsa-miR-219a-1-3p, hsa-miR-222-3p, hsa-miR-25-3p, hsa-miR-29a-3p, hsa-miR-30a-5p, hsa-miR-30b-5p, hsa-miR-30c-5p, hsa-miR-30d-5p, hsa-miR-30e-5p, hsa-miR-3163, hsa-miR-3166, hsa-miR-32-5p, hsa-miR-331-5p, hsa-miR-340-5p, hsa-miR-346, hsa-miR-363-3p, hsa-miR-367-3p, hsa-miR-3945, hsa-miR-3976, hsa-miR-4253, hsa-miR-4282, hsa-miR-4288, hsa-miR-4447, hsa-miR-4470, hsa-miR-4472,
hsa-miR-4481, hsa-miR-4525, hsa-miR-4645-5p, hsa-miR-4665-5p, hsa-miR-4673, hsa-miR-4676-5p, hsa-miR-4678, hsa-miR-4693-3p, hsa-miR-4694-3p, hsa-miR-4723-5p, hsa-miR-4745-5p, hsa-miR-4786-3p, hsa-miR-501-5p, hsa-miR-5010-3p, hsa-miR-5010-5p, hsa-miR-517-5p, hsa-miR-548av-5p, hsa-miR-548k, hsa-miR-548l, hsa-miR-5681b, hsa-miR-5694, hsa-miR-5698, hsa-miR-575, hsa-miR-625-5p, hsa-miR-632,
hsa-miR-6505-5p, hsa-miR-6765-5p, hsa-miR-6780b-3p, hsa-miR-6825-5p, hsa-miR-6854-5p, hsa-miR-6862-5p, hsa-miR-6868-3p, hsa-miR-6870-5p, hsa-miR-7106-5p, hsa-miR-7111-5p, hsa-miR-744-5p, hsa-miR-759, hsa-miR-765, hsa-miR-8054, hsa-miR-92a-3p, hsa-miR-92b-3p, hsa-miR-93-5p, hsa-miR-942-5p

microRNA set: zeta DNA polymerase complex (GO:0016035)
